Transcription factor: Mmp9 (matrix metallopeptidase 9)
Species: Mus musculus
Database: TFLink, small- and large-scale evidence

Targets (2):
Fos, Jun
